# TIMELESS

Organism: Homo sapiens
Source: miEAA, NPInter mature

microRNAs (5):
hsa-miR-320b, hsa-miR-183-3p, hsa-miR-615-3p, hsa-miR-324-3p, hsa-miR-877-3p
